tRNA (guanosine(34)-2'-O-ribose)-methyltransferase activity
Homo sapiens, Gene Ontology annotations

Catalysis of the reaction: guanosine(34) in tRNA + S-adenosyl-L-methionine = 2'-O-methylguanosine(34) in tRNA + H+ + S-adenosyl-L-homocysteine.

Identifier: GO:0106340
Synonyms: tRNA (guanosine(34)-2'-O)-methyltransferase activity
Parent terms: is a tRNA (guanine) methyltransferase activity
Aspect: molecular function
Evidence codes: EXP inferred from experiment; IBA biological aspect of ancestor; IMP mutant phenotype

Genes annotated directly (1):
- FTSJ1 (FtsJ RNA 2'-O-methyltransferase 1): enables, EXP PMID:25404562; EXP PMID:26310293; IMP PMID:26310293; IMP PMID:36720500; 1 more
